# P05912 Dopamine receptor mediated signaling pathway

Organism: Mus musculus
Source: miEAA, miRWalk Pathways mature

microRNAs (4):
- mmu-miR-24-3p
- mmu-miR-30e-5p
- mmu-miR-340-5p
- mmu-miR-362-5p
